# lateral sprouting from an epithelium

Organism: Homo sapiens
Source: Harmonizome dataset GO Biological Process Annotations 2015
Set type: biological process

The process in which a branch forms along the side of an epithelium. (Gene Ontology, GO_0060601)

Genes (8):
- CELSR1 (cadherin EGF LAG seven-pass G-type receptor 1)
- FGF10 (fibroblast growth factor 10)
- FGFR2 (fibroblast growth factor receptor 2)
- GLI2 (GLI family zinc finger 2)
- NOG (noggin)
- TP63 (tumor protein p63)
- VANGL2 (VANGL planar cell polarity protein 2)
- WNT5A (Wnt family member 5A)

Link: http://amigo.geneontology.org/amigo/term/GO:0060601
